Organism: Homo sapiens
Source: Harmonizome dataset GlyGen Glycosylated Proteins
Set type: glycan
Association: protein-ligand (chemical) associations curated from protein association studies
Measurement: association by literature curation

Genes (113):
A1BG, A2M, ACE2, ADAM15, ADAM17, AGRN, AGT, AHSG, ALCAM, AMBP, AMY1C, ANPEP, APOB, APOD, ASPN, AZGP1, BGN, BTF3P11, BTN1A1, BUB1B, CD14, CD276, CD36, CD44, CD59,
CDCP1, CEL, CELA3B, CFH, CFHR1, CHRDL2, CLCA2, CLU, COL12A1, COL6A2, COL6A3, CP, CSN1S1, DCN, DNAH11, DSC2, DSG2, ENTPD2, EPB41L3, EPCAM, EPO, ERBB2, FGB, FMOD, FN1,
GLG1, HP, HPX, HSPG2, IGF2R, IGHA1, IGHG1, IGHG2, IGHM, ITGA2, ITIH4, JCHAIN, L1CAM, LAMA1, LAMA2, LAMA4, LAMA5, LAMC1, LAMP1, LAMP2, LGALS3BP, LRG1, LRP1, LTF, LUM,
MAP10, MFGE8, MMP1, MPZL1, MRC1, NBL1, OLFML3, PEAK1, PIGR, PIP, PLXNB2, PODN, POSTN, PPT1, PROM1, PTGDS, PTGFRN, PTK7, PTPRK, QSOX1, SCARB2, SELL, SERPINA1, SERPINA3, SERPINA4,
SORL1, SOSTDC1, SPARC, THBS1, THBS2, TIMP1, TM9SF3, TMPRSS2, TNC, TNFSF13, VPS13A, VTN, VWF

Gene set: G44215PV
Link: https://glygen.org/glycan/G44215PV
